# PMC11309688-medi-103-e36509-s008.pdf-0-E2F3_E2F3

Organism: Homo sapiens
Source: Harmonizome dataset Rummagene Transcription Factor Associations 2026
Set type: transcription factor
Association: gene-transcription factor associations from automated text-mining of biomedical literature
Measurement: association by text-mining

Genes (23):
- BRCA1 (BRCA1 DNA repair associated)
- CREB1 (cAMP responsive element binding protein 1)
- DHX33 (DEAH-box helicase 33)
- DUSP6 (dual specificity phosphatase 6)
- FOS (Fos proto-oncogene, AP-1 transcription factor subunit)
- FRMD6 (FERM domain containing 6)
- GOLGA1 (golgin A1)
- GXYLT1 (glucoside xylosyltransferase 1)
- HIC1 (HIC ZBTB transcriptional repressor 1)
- HIF1A (hypoxia inducible factor 1 subunit alpha)
- KANSL1 (KAT8 regulatory NSL complex subunit 1)
- LHFPL2 (LHFPL tetraspan subfamily member 2)
- LPIN1 (lipin 1)
- MYB (MYB proto-oncogene, transcription factor)
- NFYB (nuclear transcription factor Y subunit beta)
- NFYC (nuclear transcription factor Y subunit gamma)
- RB1 (RB transcriptional corepressor 1)
- RELA (RELA proto-oncogene, NF-kB subunit)
- SIRT1 (sirtuin 1)
- SP1 (Sp1 transcription factor)
- TENT2 (terminal nucleotidyltransferase 2)
- TP53 (tumor protein p53)
- ZNF217 (zinc finger protein 217)

Study: PMC11309688
